Gene list: peptidyl-methionine modification (GO:0018206)
Species: Caenorhabditis elegans
Database: WormEnrichr library GO Biological Process AutoRIF
Set type: genes linked to the term through PubMed papers that mention both

Genes (18):
akt-1 algn-7 che-11 daf-16 ogt-1 osm-3 osm-6 ptc-1 ptc-2 ribo-1 set-1 set-16 set-2 sgk-1 stt-3 unc-49 vha-19 Y82E9BR.3
